Set: slc25a13
Organism: Homo sapiens
Source: Harmonizome dataset GeneRIF Biological Term Annotations
Set type: biological term
Association: gene-biological term associations from literature-supported statements describing functions of genes
Measurement: association by literature curation
solute carrier family 25 (aspartate/glutamate carrier), member 13. This gene is a member of the mitochondrial carrier family. The encoded protein contains four EF-hand Ca(2+) binding motifs in the N-terminal domain, and localizes to mitochondria. The protein catalyzes the exchange of aspartate for glutamate and a proton across the inner mitochondrial membrane, and is stimulated by calcium on the external side of the inner mitochondrial membrane. Mutations in this gene result in citrullinemia, type II. Multiple transcript variants encoding different isoforms have been found for this gene. [provided by RefSeq, May 2009] (NCBI Entrez Gene Database, 10165)

Genes (3):
ASL SLC25A13 ASS1
